Organism: Mus musculus
Source: TISSUES (Jensen lab), knowledge channel; confidence from 1 to 5
Aspect: BrendaTissueOBO

Genes annotated directly: confidence 4, UniProtKB-RC (9):
Nmd3, Kmt5b, Pex26, Terf2ip, Ano10, Dolpp1, Dlst, Prune2, Lztfl1

Term: oviduct
Either of a pair of slender ducts through which ova pass from the ovaries to the uterus in the female reproductive system of humans and higher mammals.
Identifier: BTO:0000980
Parent terms: is a internal female genital organ
